Organism: Drosophila melanogaster
Source: Gene Ontology annotations
Aspect: molecular function
Evidence codes: IBA biological aspect of ancestor

Genes annotated directly (1):
- Ddr (Discoidin domain receptor): enables, IBA

GO term: protein tyrosine kinase collagen receptor activity
Combining with collagen and transmitting the signal from one side of the membrane to the other to initiate a change in cell activity by catalysis of the reaction: ATP + a protein-L-tyrosine = ADP + a protein-L-tyrosine phosphate.
Identifier: GO:0038062
Synonyms: collagen RTK activity
Parent terms: is a transmembrane receptor protein tyrosine kinase activity; is a collagen receptor activity
